stiff skin syndrome
Homo sapiens, Rat Genome Database disease ontology annotations

A skin disease characterized by hard, thick skin, usually over the entire body, limiting joint mobility and causing flexion contractures that has material basis in heterozygous mutation in the FBN1 gene on chromosome 15q21.1.

Identifier: DOID:0111561
Synonyms: SSKS
Parent terms: is a autosomal dominant disease; is a syndrome; is a Contracture; is a Genetic Skin Diseases
Evidence codes: EXP inferred from experiment; IAGP association of genotype and phenotype

Genes annotated directly (1):
- FBN1 (fibrillin 1): EXP from CTD; IAGP from ClinVar; IAGP from OMIM; 37 more
